# nuclear RNA surveillance (GO:0071027)

Organism: Saccharomyces cerevisiae
Source: YeastEnrichr library GO Biological Process 2018
Set type: genes annotated to a Gene Ontology biological process

Genes (15):
- DIS3 (exosome catalytic subunit DIS3)
- GBP2 (single-stranded telomeric DNA-binding/mRNA-binding protein)
- HRB1 (mRNA-binding protein)
- LRP1 (Lrp1p)
- MTR3 (exosome non-catalytic core subunit MTR3)
- NAB3 (Nab3p)
- NRD1 (Nrd1 complex RNA-binding subunit)
- PIN4 (Pin4p)
- RAT1 (ssRNA exonuclease RAT1)
- RRP42 (exosome non-catalytic core subunit RRP42)
- RRP43 (exosome non-catalytic core subunit RRP43)
- RRP45 (exosome non-catalytic core subunit RRP45)
- RRP46 (exosome non-catalytic core subunit RRP46)
- RRP6 (exosome nuclease subunit RRP6)
- SKI6 (exosome non-catalytic core subunit SKI6)
